Regulator (lncRNA or gene): LINC00641 (long independently transcribed non-coding RNA 641)
Species: Homo sapiens
Database: LncTarD

Positively regulated targets (4):
- PLSCR4 (phospholipid scramblase 4): Non-small cell lung cancer, ceRNA(miR-424-5p), cell proliferation(+);apoptosis process(-);cell migration(+); PMID 31322545
- NOTCH1 (notch receptor 1): Gastric cancer, ceRNA(miR-429), cell viability(+);apoptosis process(-); PMID 33714199
- ZBTB20 (zinc finger and BTB domain containing 20): Acute myeloid leukemia, ceRNA(miR-378a), cell proliferation(+);cell migration(+);cell invasion(+);apoptosis process(-);cell cycle(+); PMID 31539138
- ATG5 (autophagy related 5): Intervertebral disc degeneration, ceRNA(miR-153-3p), cell autophagy(+); PMID 30378116
